# Ganglioside GM1 (18:1/22:0)

Organism: Homo sapiens
Source: Harmonizome dataset HMDB Metabolites of Enzymes
Set type: metabolite
Association: protein-metabolite associations by manual literature curation
Measurement: association by literature curation

Genes (50):
GLTPD2, ST8SIA1, CD1B, PIGU, PIGN, PLEKHA8P1, NEU3, PIGL, PIGS, CD1E, GPAA1, PLEKHA8, PIGP, B3GNT5, GBA2, PIGQ, GLTP, PIGV, PIGF, GLB1, PIGK, CD1D, CD1C, B3GALT4, PIGW,
CD1A, PIGZ, ST3GAL5, ST3GAL4, NEU2, GBGT1, PIGA, PIGB, GM2A, NEU1, PIGM, PIGO, PIGT, PIGH, LCT, B3GALT5, PIGG, NEU4, PIGY, NPC2, ST3GAL1, PIGX, PIGC, CPTP, LBP

Link: http://www.hmdb.ca/metabolites/HMDB04858
